regulation of B cell activation
Homo sapiens, Harmonizome dataset GO Biological Process Annotations 2025

Any process that modulates the frequency, rate or extent of B cell activation. (Gene Ontology, GO_0050864)

Link: http://amigo.geneontology.org/amigo/term/GO:0050864
Set type: biological process
Association: gene-biological process associations from curated gene annotations
Measurement: association by literature curation

Genes (26):
MZB1 SAMSN1 ZFP36L1 IL10 TNIP2 FCGR2B CD19 SUPT6H CD22 BANK1 IL6 FOXJ1 IKZF3 THEMIS2 NOD2 SLAMF8 IL4 SH3KBP1 LAPTM5 ZFP36L2 FCRL3 TNFAIP3 TNFSF4 IL4I1 TLR9
AHR
